Disease: peritoneal carcinoma
Species: Rattus norvegicus
Database: Rat Genome Database disease ontology annotations
Description: A peritoneum cancer that is located in the inside of the abdomen.
Identifier: DOID:1791
Synonyms: primary peritoneal carcinoma
Parent terms: is a peritoneum cancer; is a carcinoma
Evidence codes: ISO sequence orthology

Genes annotated directly (2):
- Bap1 (BRCA1 associated deubiquitinase 1): ISO from ClinVar PMID:25741868
- Mlh1 (mutL homolog 1): ISO from ClinVar PMID:25741868
